WDFY3-AS2
Homo sapiens, Enrichr library lncHUB lncRNA Co-Expression

Set type: genes whose expression correlates most with the named gene across public RNA-seq samples
Resource: https://amp.pharm.mssm.edu/lnchub/

Genes (100):
SERINC1, SCD5, KLHL32, DCLK2, NLGN1, MAPT, RNF180, CDIP1, KBTBD11, DMAC2L, PCDHGB5, POU3F3, THRA, PCDHGB4, DTNA, TMOD2, CADM2, GRIK4, FEZ1, RAB41, MAGI2, PCDHGA3, ADGRB3, FAM13C, SCHIP1,
DNAAF9, SYT11, GABARAPL2, TSPAN7, MORN4, HABP4, IQCK, ANK2, IQCJ-SCHIP1, ADCY2, NCAM1, PPP2R2B, KCNN3, NDRG2, IGIP, IL17D, RASSF4, CTNND2, FMN2, NAP1L3, TRIM23, MTURN, NTRK2, WDFY3, TLCD5,
GRIA4, PPP2CB, PREPL, RFTN2, SPARCL1, ADCYAP1R1, QKI, WDR17, CASTOR3P, AHCYL1, BBS2, JAM2, PEX12, APC, KCNJ10, MTMR10, PNMA2, APBB1, CDH20, DNAJC18, GPM6A, SH3GL2, ZHX3, RUFY3, SPIRE1,
ALDOC, CPE, HIPK2, GPM6B, SNN, ADAM22, LIX1, SALL2, RND2, AMER2, DSCAML1, ADD1, PHYHIPL, PEA15, SPAG9, DENND5A, POU6F1, GPRC5B, WASF3, MRO, KIF1B, PINK1, PCDHGA8, FAM168A, CLASP2
